Organism: Mus musculus
Source: Mouse Genome Informatics, Mammalian Phenotype annotations of single-gene genotypes

Genes whose perturbation gives this phenotype (1):
- Fgf9 (fibroblast growth factor 9): Fgf9<Eks>/Fgf9<Eks> PMID:12140681

Further genes annotated to more specific terms (2):
Fuz, Zeb1

Phenotype: enlarged Meckel's cartilage
increased size of the cartilage bar in the mandibular arch that forms a temporary supporting structure in the embryonic mandible and gives rise to middle ear bones and sphenomandibular and anterior malleolar ligaments
Identifier: MP:0030372
Synonyms: enlarged mandibular cartilage; enlarged Meckel cartilage; increased mandibular cartilage size; increased Meckel cartilage size; increased Meckel's cartilage size
Parent terms: is a abnormal Meckel's cartilage morphology
Child terms with annotated genes: Meckel's cartilage hyperplasia (2)
